# RET (ret proto-oncogene)

Organism: Homo sapiens
Source: KEA3, Cheng.KSIN library
Content: kinase-substrate interactions compiled by Cheng and colleagues

Substrates (20):
AFAP1L2, AKT1, CBFA2T3, CTTN, DOK1, ETS1, HNRNPK, MAPK1, MAPK14, MAPK3, MAPK8, MAPK9, PDPK1, PIK3R1, PLCG1, PTK2, SHC3, STAT3, SUMO4, TRIP10
